Organism: Caenorhabditis elegans
Source: WormEnrichr library GO Biological Process GeneRIF Predicted zscore
Set type: genes predicted for the term from their co-expression with genes already linked to it

Genes (200):
gogo-1, lin-66, dpy-27, F10E7.9, crb-1, rhgf-2, sdn-1, ttx-1, aex-3, cdh-9, rrc-1, hbl-1, unc-2, ddr-2, slo-1, nrx-1, dep-1, dgn-1, agr-1, set-19, unc-44, scd-1, lin-59, hst-3.2, rgs-6,
nlr-1, ctn-1, lin-17, syd-1, sup-37, dpy-23, zag-1, syd-9, jmjd-3.1, max-1, bug-1, acy-1, C14A11.2, B0198.3, fln-2, ptp-1, ephx-1, mig-15, ten-1, myrf-2, unc-10, eri-12, syg-1, K09F5.6, Y54G2A.26,
egl-19, elks-1, dlg-1, magi-1, inx-1, ptrn-1, cdh-1, miz-1, rig-3, lrk-1, daf-3, rig-1, fmil-1, apl-1, pha-4, F33G12.6, unc-33, plx-2, klc-2, dgk-1, T28D6.4, unc-83, unc-36, dpy-22, zfh-2,
atgp-1, zoo-1, alr-1, ajm-1, hlh-30, nsy-1, egl-30, R03H10.2, F25F8.1, sup-26, frm-3, coh-1, mec-8, C11E4.6, ceh-6, tag-278, C29H12.6, sma-9, syd-2, cls-3, ncam-1, unc-53, F54C8.6, hlb-1, cfi-1,
attf-4, unc-79, nhl-3, syg-2, W06H8.6, apa-2, Y64G10A.7, C35E7.4, ptrg-1, ttyh-1, ZK287.1, ldb-1, F26F12.3, toe-4, F54E4.3, unc-70, grdn-1, ftt-2, shn-1, din-1, F07A5.4, mig-38, lit-1, lad-2, zfp-1,
unc-41, gpb-1, F57A8.1, ncx-3, sad-1, mig-10, ptp-3, ZK265.7, bet-2, lin-14, Y97E10AR.1, nab-1, Y67D8C.9, sup-12, dys-1, che-3, dsh-1, arrd-4, F47G4.4, lron-11, Y73F8A.5, C02B10.3, cpna-5, mig-39, unc-6,
unc-5, F28E10.1, alg-1, bam-2, lgl-1, F10G8.8, Y43F8C.3, unc-73, fmi-1, sax-3, F52G3.1, ctbp-1, lrch-1, dip-2, toca-1, chts-1, Y39G10AR.11, ptr-5, F38B6.6, jip-1, ttbk-7, ebax-1, rhgf-1, jac-1, unc-18,
vab-3, gei-4, W03G11.4, F46H5.4, chd-7, unc-1, chd-3, C05E11.3, cbp-1, jph-1, madd-2, F32B5.7, spc-1, mapk-15, unc-51, ceh-20, F11D5.1, inso-1, mab-20, ddr-1, daf-19, hpk-1, let-526, dpy-21, gap-2

Set: nucleotide biosynthetic process (GO:0009165)
